PMC10215985-DataSheet 1.xlsx-Sheet5-MET DOWN MET
Homo sapiens, Enrichr library Rummagene kinases

Study: PMC10215985
Set type: gene sets mined from supplementary tables of open-access papers
Resource: https://rummagene.com/

Genes (51):
ADGRD1, BDNF, BMP5, CD44, CKM, CLU, COL14A1, COL4A6, CPEB1, CXCL12, DST, EHD2, FAM107A, FBLN1, FGF18, FGF7, FOXF2, FXYD6, FXYD6P3, GNAO1, HIF3A, HSD11B1, IGF1, IGFBP6, IL10,
INSYN1, ITGA5, ITGA6, ITGB3, ITIH5, KCNIP3, KRT14, LDB3, MET, MMP1, NRG2, NRP2, PGM5, PGR, PLG, PMP22, PRKCA, PTGIS, S100A4, SBSPON, TBX4, TIMP3, TRPC1, VCL, WNT2,
ZEB2
